# inositol-1,3,4,5,6-pentakisphosphate kinase activity

Organism: Homo sapiens
Source: Gene Ontology annotations
Aspect: molecular function
Evidence codes: IDA direct assay; IEA electronic annotation; ISS sequence or structural similarity; TAS traceable author statement

Catalysis of the reaction: ATP + 1D-myo-inositol 1,3,4,5,6-pentakisphosphate = ADP + diphospho-1D-myo-inositol tetrakisphosphate. The isomeric configuration of diphospho-1D-myo-inositol tetrakisphosphate is unknown.

Genes annotated directly (5):
- IP6K1 (inositol hexakisphosphate kinase 1): enables, TAS; IEA
- IP6K2 (inositol hexakisphosphate kinase 2): enables, TAS; IEA
- IP6K3 (inositol hexakisphosphate kinase 3): enables, TAS; IEA
- PPIP5K1 (diphosphoinositol pentakisphosphate kinase 1): enables, IDA PMID:17412958
- PPIP5K2 (diphosphoinositol pentakisphosphate kinase 2): enables, ISS

Identifier: GO:0000827
Parent terms: is a phosphotransferase activity, phosphate group as acceptor; is a inositol phosphate kinase activity
